negative regulation of histone H2A K63-linked ubiquitination (GO:1901315)
Mus musculus, miEAA, GO Annotations indirect mature

microRNAs (10):
mmu-miR-17-5p, mmu-miR-223-3p, mmu-miR-30e-5p, mmu-miR-425-5p, mmu-miR-544-5p, mmu-miR-669a-5p, mmu-miR-669f-5p, mmu-miR-669l-5p, mmu-miR-669p-5p, mmu-miR-7b-5p
